fungal infectious disease
Drosophila melanogaster, Alliance of Genome Resources disease annotations

A disease by infectious agent that results in infection, has material basis in Fungi, which pass the resistance barriers of the human or animal body.

Identifier: DOID:1564
Synonyms: Fungal Disease; fungal diseases; Fungal Infection; fungal infections; Fungus Disease; Fungus Diseases
Parent terms: is a Bacterial Infections and Mycoses
Child terms with annotated genes: cutaneous mycosis (22); systemic mycosis (49); infective endocarditis (3); osteomyelitis (6); cryptococcosis (5); Zygomycosis (1); Fungal Lung Diseases (26); Invasive Fungal Infections (19); Pneumocystis Infections (5)
Evidence codes: IEA electronic annotation

Associated genes (8):
- Cyp18a1 (Cytochrome P450 18a1): implicated via orthology, IEA based on CYP2C19 (Hsa)
- Cyp303a1 (Cytochrome P450 303a1): implicated via orthology, IEA based on CYP2C19 (Hsa)
- Cyp304a1 (Cytochrome P450 304a1): implicated via orthology, IEA based on CYP2C19 (Hsa)
- Cyp305a1 (Cytochrome P450 305a1): implicated via orthology, IEA based on CYP2C19 (Hsa)
- Tehao (tehao): marker via orthology, IEA based on Tlr2 (Rno), Tlr4 (Rno)
- Tl (Toll): marker via orthology, IEA based on Tlr2 (Rno), Tlr4 (Rno)
- Toll-9 (Toll-9): marker via orthology, IEA based on Tlr2 (Rno)
- Tollo (tollo): marker via orthology, IEA based on Tlr4 (Rno)

Further genes annotated to more specific terms (45):
- CG8042 (uncharacterized protein)
- Cht5 (Chitinase 5)
- HHEX (Hematopoietically expressed homeobox)
- Cht8 (Chitinase 8)
- CG18659 (uncharacterized protein)
- Dif (Dorsal-related immunity factor)
- Bap111 (Brahma associated protein 111kD)
- Cht2 (Chitinase 2)
- EloA (Elongin A)
- PKD (Protein Kinase D)
- Tsf2 (Transferrin 2)
- Muc11A (Mucin 11A)
- Cht7 (Chitinase 7)
- Nos (Nitric oxide synthase)
- Arpc5 (Actin-related protein 2/3 complex, subunit 5)
- Fer3HCH (Ferritin 3 heavy chain homologue)
- Rhau (RHAU helicase)
- Odc2 (Ornithine decarboxylase 2)
- RagC-D (Ras-related GTP binding C/D)
- CCT2 (Chaperonin containing TCP1 subunit 2)
- Idgf1 (Imaginal disc growth factor 1)
- Odc1 (Ornithine decarboxylase 1)
- Cht10 (Chitinase 10)
- Mapmodulin (mapmodulin)
- dl (dorsal)
- Nup43 (Nucleoporin 43kD)
- Trmt6 (tRNA methyltransferase 6 non-catalytic subunit)
- CG14866 (uncharacterized protein)
- Lpin (Lipin)
- Sirup (Starvation-upregulated protein)
- Cht11 (Chitinase 11)
- lectin-46Cb (lectin-46Cb)
- bsk (basket)
- Cht4 (Chitinase 4)
- Cht9 (Chitinase 9)
- Sec13 (Secretory 13)
- SkpB (SKP1-related B)
- FucTA (alpha1,3-fucosyltransferase A)
- lectin-24A (lectin-24A)
- Arf6 (ADP ribosylation factor 6)
- tfc (triforce)
- CG8243 (uncharacterized protein)
- glob1 (globin 1)
- eIF4E4 (eukaryotic translation initiation factor 4E4)
- Muc12Ea (Mucin 12Ea)
